Organism: Drosophila melanogaster
Source: FlyBase phenotype annotations (phenotypic class, or the anatomical structure affected)

Genes whose perturbation gives this phenotype (36):
- cmb (combover): cmb<KO> PMID:31391193
- soti (scotti): soti<d01837-f02605> PMID:18434411; soti<sik> PMID:20643358
- PSMG1 (Proteasome assembly chaperone 1): PSMG1<f01807> PMID:30679029
- Mer (Merlin): Mer<3> PMID:18186933; Mer<4> PMID:18186933
- Pif1A (PFTAIRE-interacting factor 1A): Pif1A<1> PMID:30741974
- ntc (nutcracker): ntc<f07259> PMID:20392747
- spag4 (sperm-associated antigen 4): spag4<unspecified> PMID:20647369
- Taz (Tafazzin): Taz<unspecified> PMID:19164547
- HBS1 (HBS1): HBS1<172> PMID:30824860; HBS1<1> PMID:30824860; HBS1<48> PMID:30824860
- nsr (novel spermatogenesis regulator): nsr<null> PMID:21203494
- ago (archipelago): ago<5-HA-2760> PMID:33875704
- Brca2 (BRCA2, DNA repair associated): Brca2<KO> PMID:30207912
- Rsph3 (Radial spoke head protein 3): Rsph3<Δ3-5> PMID:31281031
- lds (lodestar): lds<hor-rvP2> PMID:19047413
- Lasp (lasp): Lasp<1> PMID:18655828
- atlas (atlas): atlas<Δ> PMID:34478447
- Rsph4a (Radial spoke head protein 4a): Rsph4a<Δ409> PMID:31281031
- PAPLA1 (Phosphatidic Acid Phospholipase A1): PAPLA1<KO> PMID:25002678
- Rsbp15 (Radial spoke binding protein 15): Rsbp15<KO> PMID:31281031; Rsbp15<ΔPKA> PMID:31281031
- Mst77F (Male-specific transcript 77F): Mst77F<Δ2> (spermatogenesis) PMID:27810970; Mst77F<Δ3> (spermatogenesis) PMID:27810970; Mst77F<Δ1> (spermatogenesis) PMID:27810970
- orb2 (orb2): orb2<R> PMID:34473243
- Rsph1 (Radial spoke head protein 1): Rsph1<Δ290> PMID:31281031
- COX4L (Cytochrome c oxidase subunit 4-like): COX4L<KO> PMID:35327978
- heph (hephaestus): heph<2> PMID:12737804; heph<2-d1> PMID:20616016
- blanks (blanks): blanks<KG00804> PMID:21300896; blanks<KG00804> PMID:21912621
- Rsph9 (Radial spoke head protein 9): Rsph9<Δ235> PMID:31281031
- DZIP1 (DZIP1): DZIP1<1> PMID:31821146
- nclb (no child left behind): nclb<EY10712> PMID:21752937; nclb<1> PMID:21752937; nclb<2> PMID:21752937
- Ack (Activated Cdc42 kinase): Ack<86> PMID:22615583
- salto (salto): salto<1> PMID:30601696
- dj (don juan): dj<βTub85D.EGFP> PMID:16477641
- park (parkin): park<25> PMID:17123504; park<25> PMID:21383066
- Osbp (Oxysterol binding protein): Osbp<1> PMID:20943709
- Dis3l2 (Dis3 like 3'-5' exoribonuclease 2): Dis3l2<SK5> PMID:27974621
- Ipo9 (Importin 9): Ipo9<KO> (absent) PMID:33632744
- Apl (Apollo): Apl<null1> PMID:29459709

Further genes annotated to more specific terms (75):
- Cog7 (Component of oligomeric golgi complex 7)
- ms(2)3R (male sterile (2) 3R)
- fwd (four wheel drive)
- eIF4E5 (eukaryotic translation initiation factor 4E5)
- ms(3)10R (male sterile (3) 10R)
- HDAC6 (Histone deacetylase 6)
- narya (narya)
- Bug22 (Basal body up regulated gene 22)
- sw (short wing)
- clu (clueless)
- Cby (Chibby)
- hmw (hemingway)
- Wdr92 (WD repeat domain 92)
- loopin-1 (loopin-1)
- wrl (whirligig)
- wam (wampa)
- CNT1 (Concentrative nucleoside transporter 1)
- gish (gilgamesh)
- Tssk (Testis-specific serine/threonine kinase)
- poe (purity of essence)
- asl (asterless)
- fir (fireworks)
- ms(1)1 (male sterile (1) 1)
- CG31802 (uncharacterized protein)
- Cds (CDP-diacylglycerol synthase)
- l(1)10Bh (lethal (1) 10Bh)
- CG31546 (uncharacterized protein)
- betaTub85D (beta-Tubulin at 85D)
- ms(1)413 (male sterile (1) 413)
- S-Lap1 (Sperm-Leucylaminopeptidase 1)
- eIF3m (eukaryotic translation initiation factor 3 subunit m)
- Atat (alpha-tubulin acetylase)
- unc (uncoordinated)
- Hsp83 (Heat shock protein 83)
- Chc (Clathrin heavy chain)
- tilB (touch insensitive larva B)
- S-Lap3 (Sperm-Leucylaminopeptidase 3)
- ms(3)Z4934
- ana1 (anastral spindle 1)
- Cep97 (Centrosomal protein 97kDa)
- lup-1 (loop unfolding protein-1)
- lup-2 (loop unfolding protein-2)
- Cep290 (Centrosomal protein 290kDa)
- twy (twitchy)
- ctp (cut up)
- ms(1)4 (male sterile (1) 4)
- Grip163 (Grip163)
- Cep89 (Centrosomal protein 89kDa)
- Nup154 (Nucleoporin 154kD)
- mmm (missing minor mitochondria)
- tous (testes of unusual size)
- bond (james bond)
- Pink1 (PTEN-induced putative kinase 1)
- Cyt-c-d (Cytochrome c distal)
- Dronc (Death regulator Nedd2-like caspase)
- S-Lap2 (Sperm-Leucylaminopeptidase 2)
- SAK (Sak kinase)
- Fmr1 (Fragile X messenger ribonucleoprotein 1)
- Prosalpha6T (Proteasome alpha6 subunit, Testis-specific)
- Diap1 (Death-associated inhibitor of apoptosis 1)
- kl-3 (male fertility factor kl3)
- Cep135 (Centrosomal protein 135kDa)
- ms(2)10R (male sterile (2) 10R)
- fbl (fumble)
- CG10137 (uncharacterized protein)
- CG4511 (uncharacterized protein)
- fws (four way stop)
- Sirt2 (Sirtuin 2)
- CG9899 (uncharacterized protein)
- ms(1)16 (male sterile (1) 16)
- porin (porin)
- Dark (Death-associated APAF1-related killer)
- p53 (p53)
- Cyp40 (Cyclophilin 40)
- fan (farinelli)

Phenotype: individualization stage spermatid
A fully elongated spermatid, undergoing individualization.
Identifier: FBbt:00005320
Synonyms: Individuation stage spermatid
Parent terms: is a spermatid
Child terms with annotated genes: axial complex (67); cystic bulge (30)
